Disease: FINCA Syndrome
Species: Rattus norvegicus
Database: Rat Genome Database disease ontology annotations
Identifier: DOID:9008399
Synonyms: fibrosis, neurodegeneration, and cerebral angiomatosis; FINCA
Parent terms: is a neurodegenerative disease; is a Fibrosis; is a Angiomatosis
Evidence codes: ISO sequence orthology

Genes annotated directly (1):
- Nhlrc2 (NHL repeat containing 2): ISO from OMIM; ISO from ClinVar PMID:25741868
